Organism: Mus musculus
Source: Gene Ontology annotations
Aspect: molecular function
Evidence codes: IBA biological aspect of ancestor; IDA direct assay; IEA electronic annotation; ISO sequence orthology; ISS sequence or structural similarity

Genes annotated directly (5):
- Dpf2 (double PHD fingers 2): enables, IEA; ISO
- Msl3 (MSL complex subunit 3): enables, ISS; IBA; ISO
- Baz2a (bromodomain adjacent to zinc finger domain, 2A): enables, IDA PMID:16085498
- Msl3l2 (MSL3 like 2): enables, IBA; ISO
- Taf1 (TATA-box binding protein associated factor 1): enables, ISO

GO term: histone H4K16ac reader activity
A histone reader that recognizes a histone H4 acetylated at lysine 16.
Identifier: GO:0140046
Parent terms: is a histone H4 reader activity
